dilated kidney collecting duct
Rattus norvegicus, Rat Genome Database, Mammalian Phenotype annotations

stretched or widened aperture of the luminal space of one or more of the kidney collecting ducts

Identifier: MP:0004860
Synonyms: dilated kidney collecting ducts; dilated kidney collecting tube; dilated kidney collecting tubes; dilated kidney collecting tubule; dilated kidney collecting tubules; dilated renal collecting duct
Parent terms: is a abnormal kidney collecting duct morphology

Genes whose perturbation gives this phenotype (1):
- Ahr (aryl hydrocarbon receptor): PMID:23859880
